Organism: Schizosaccharomyces pombe
Source: Gene Ontology annotations
Aspect: cellular component
Evidence codes: IEA electronic annotation

Genes annotated directly (1):
- leu2: part of, IEA

GO term: 3-isopropylmalate dehydratase complex
A heterodimeric enzyme complex composed of subunits leuC and leuD. Catalyzes the isomerization between 2-isopropylmalate and 3-isopropylmalate, via the formation of 2-isopropylmaleate.
Identifier: GO:0009316
Synonyms: isopropylmalate isomerase complex
Parent terms: is a catalytic complex; part of cytosol
